Organism: Homo sapiens
Source: Harmonizome dataset COSMIC Cell Line Gene CNV Profiles
Set type: cell line
Association: gene-cell line associations by copy number variation of gene across cell lines
Measurement: copy number variation by microarray

High copy number (49):
TENM4, FZD1, AKAP9, LRRD1, PEX1, ANKIB1, MGC16142, KRIT1, ERVW-1, RBM48, CYP51A1, GATAD1, FAM133B, CDK6, SNORD27, KDM4C, GLIS3, GLIS3-AS1, INSL6, JAK2, GLDC, MIR101-2, PTPRD, RFX3, INSL4,
IL33, CDC37L1, PLPP6, UHRF2, AK3, SLC1A1, SPATA6L, RLN1, RLN2, RCL1, TPD52L3, LURAP1L, PDCD1LG2, CD274, MIR708, MIR5579, TYRP1, MPDZ, MIR4665, RANBP6, PLGRKT, BRD10, ERMP1, MLANA

Low copy number (1):
OR4C11

Set: OCI-M1
Human acute myeloid leukemia cell line; established from erythroleukemia blasts, AML M6, of a 62-year-old patient following a 7-year chlorambucil treatment for chronic lymphocytic leukemia. (BRENDA Tissue and Enzyme Source Ontology, BTO_0004622)
